Organism: Gallus gallus
Source: Gene Ontology annotations
Aspect: biological process
Evidence codes: IEA electronic annotation

Genes annotated directly (1):
- EMP2 (epithelial membrane protein 2): involved in, IEA

Further genes annotated to more specific terms (5):
- CAV1 (caveolin 1)
- CAV2 (caveolin 2)
- CAV3 (caveolin 3)
- ILK (integrin linked kinase)
- PACSIN2 (protein kinase C and casein kinase substrate in neurons 2)

GO term: plasma membrane raft assembly
The aggregation, arrangement and bonding together of a set of components to form a plasma membrane raft.
Identifier: GO:0044854
Parent terms: is a membrane raft assembly; is a plasma membrane raft organization
Child terms with annotated genes: caveola assembly (5)
